# miglustat

Organism: Homo sapiens
Source: Probes & Drugs

Targets (9):
- AGL (amylo-alpha-1,6-glucosidase and 4-alpha-glucanotransferase): biochemical pActivity 5.0
- GAA (alpha glucosidase): biochemical pActivity 6.25
- GBA2 (glucosylceramidase beta 2): biochemical pActivity 6.64; cellular pActivity 7.85
- LMNA (lamin A/C): biochemical pActivity 5.1
- MAPK1 (mitogen-activated protein kinase 1): biochemical pActivity 5.45
- MGAM (maltase-glucoamylase): biochemical pActivity 5.36
- PDGFB (platelet derived growth factor subunit B): biochemical pActivity 6.3
- TREH (trehalase): biochemical pActivity 4.65
- UGCG (UDP-glucose ceramide glucosyltransferase): inhibitor; biochemical pActivity 5.13; cellular pActivity 4.3; drug target
